Gene list: Mouse 54 Vip
Species: Mus musculus
Database: Enrichr library Allen Brain Atlas 10x scRNA 2021
Set type: marker genes of a cell type
Resource: https://portal.brain-map.org/

Up-regulated or higher (12):
- Igsf3 (immunoglobulin superfamily, member 3)
- Adra1a (adrenergic receptor, alpha 1a)
- Plxdc2 (plexin domain containing 2)
- Pik3r1 (phosphoinositide-3-kinase regulatory subunit 1)
- Dlx1 (distal-less homeobox 1)
- Prxl2a (peroxiredoxin like 2A)
- Fat4 (FAT atypical cadherin 4)
- Akap7 (A kinase anchor protein 7)
- Sgk1 (serum/glucocorticoid regulated kinase 1)
- Ccser1 (coiled-coil serine rich 1)
- Tmem196 (transmembrane protein 196)
- Gm20642 (predicted gene 20642)

Down-regulated or lower (179):
Abi2, Abr, Actg1, Actr2, Adgrb1, Adgrl1, Agbl4, Agtpbp1, Anp32a, Aplp1, Arhgef9, Arl3, Asxl2, Atp2b2, Atp5mc1, Atp6v1c1, Atp8a1, Atrnl1, B230209E15Rik, Bcl11a, Bmerb1, Bsn, Calr, Cbarp, Cdc42,
Cdc42bpa, Cdc50a, Cdip1, Cdr1os, Chchd10, Chn1, Cnih2, Cpeb3, Dapk1, Dgki, Dlg4, Dlgap2, Dmd, Dmtn, Dmxl2, Dnaja1, Dnm1, Dtd1, Dynlt3, Eef1a2, Eno2, Epb41l3, Exoc4, Faim2, Fbxw7,
Frrs1l, Fut9, Gabra1, Ghitm, Gls, Cycs, Gm10684, Got2, Gpm6b, Hecw1, Hivep2, Hmgn3, Hnrnpu, Homer1, Hras, Hspa4l, Hsph1, Il1rapl1, Ina, Jund, Kcnab2, Kcnd2, Kcnj3, Kif5a, Klf13,
Lpgat1, Lrrc7, Maf, Map1a, Map2k4, Map7d2, Marchf6, Mbnl2, Mmd, Mpped1, Myh10, Myo5a, Nat8l, Ncdn, Nceh1, Nckap1, Ncoa7, Ndrg3, Nlk, Nos1ap, Nrcam, Nsg1, Nxph1, Olfm1, Osbpl6,
Otud7a, Pde10a, Pde4dip, Pgam1, Pgm2l1, Pitpna, Pkm, Pak1, Plxna4, Ppp1cb, Ppp2ca, Ppp2r2c, Ppp4r3b, Prickle2, Prox1, Psd3, Ptprj, Ptprn, R3hdm1, Rac1, Ralyl, Rangap1, Rasgef1a, Rbfox2, Rgs7,
Rimbp2, Rock2, Rundc3a, Ryr2, Samd12, Scamp1, Scn1b, Scn2b, Scn8a, Septin3, Septin7, Serpini1, Sh3gl2, Shank1, Slc22a17, Slc32a1, Slc4a10, Slc6a17, Slc8a1, Smap1, Smim13, Snph, Sort1, Spred2, Sptbn1,
Srcin1, Stau2, Stmn4, Stx1b, Stxbp5l, Sult4a1, Svop, Syn1, Syt4, Tenm4, Tjp1, Tmeff2, Tmem132b, Tmem191, Tpi1, Tppp, Trim2, Trio, Ttll7, Tuba4a, Tubb4a, Ube2d2a, Unc13a, Unc80, Upp2,
Vsnl1, Wdr7, Ywhaq, Zbtb7a
